protein kinase binding (GO:0019901)
Caenorhabditis elegans, WormEnrichr library GO Molecular Function AutoRIF Predicted zscore

Set type: genes predicted for the term from their co-expression with genes already linked to it

Genes (200):
rbc-1, dep-1, ptl-1, abts-3, DH11.5, dip-2, bug-1, dgk-3, dkf-2, C35E7.2, ptp-1, egl-10, pde-1, H10E21.5, rgs-1, mfsd-6, sup-37, Y54G2A.26, nhl-2, daf-1, ccb-1, nhr-88, unc-1, F10E7.9, amt-3,
che-3, F21D12.3, F32B5.7, gpb-1, nep-26, kin-29, mpz-1, K05F1.6, gbb-1, frm-8, nhr-1, rgs-6, mig-38, trp-2, cfi-1, unc-16, ncx-4, lin-14, nlr-1, ctbp-1, unc-10, unc-34, T28D6.4, plx-2, C29H12.6,
daf-5, nrx-1, lin-59, Y64G10A.7, adm-2, tpa-1, cbp-1, jac-1, F54C8.6, unc-104, unc-9, egl-27, sulp-1, M02E1.1, ten-1, mapk-15, ilcr-1, magi-1, hda-4, camt-1, nlg-1, toe-4, dmsr-8, clip-1, tbc-8,
aex-3, F28E10.1, unc-79, T13H5.1, unc-33, T28B11.1, W06H8.6, nep-11, unc-2, rbf-1, pkc-1, daf-4, wdfy-3, unc-103, ckk-1, smp-1, unc-80, dyc-1, zag-1, frm-3, zfp-1, nhl-3, unc-94, Y43F8C.3, jnk-1,
pdfr-1, mef-2, K09F5.6, tag-180, gpa-7, tol-1, jph-1, unc-53, syg-1, let-526, tom-1, hif-1, slo-1, egl-19, unc-7, spc-1, sad-1, ptp-3, unc-40, unc-41, lgc-39, ckr-2, sax-7, acy-1, ehs-1,
plx-1, lst-6, fmil-1, nhr-20, sipa-1, dmsr-1, grk-1, bam-2, K02A6.3, arcp-1, olrn-1, nhr-138, mbk-2, vab-1, tub-2, pac-1, plc-1, unc-73, F28C1.3, pde-3, ist-1, K10C3.4, gpcp-1, pitp-1, syd-1,
Y39G10AR.11, dgk-1, M03C11.1, F26F12.3, Y50D7A.8, ark-1, R04E5.8, T12A7.2, cdh-1, cla-1, dop-2, twk-2, sma-9, trk-1, pef-1, cpna-5, mgl-3, che-12, F33G12.6, madd-2, gar-2, T04C9.1, dgk-5, egl-8, unc-44,
rpm-1, unc-14, rga-6, zfh-2, gfrl-1, fnip-2, unc-13, miz-1, frm-7, zoo-1, unc-70, nhr-4, dyn-1, daf-19, egl-2, jip-1, unc-26, Y97E10AR.1, unc-36, dop-5, qui-1, inx-1, rpi-2, nca-2, max-1
